Phenotype: demyelination
Species: Rattus norvegicus
Database: Rat Genome Database, Mammalian Phenotype annotations
Description: abnormal degeneration or destruction of the myelin sheath that results in the partial absence or patchy, incomplete area of a myelin sheath over all or part of an axon or fiber tract
Identifier: MP:0000921
Synonyms: myelin degeneration; myelin destruction
Parent terms: is a abnormal myelination

Genes whose perturbation gives this phenotype (2):
- Klk6 (kallikrein related-peptidase 6): PMID:12023317
- Tubb4a (tubulin, beta 4A class IVa): PMID:28393430
